Organism: Homo sapiens
Source: TISSUES (Jensen lab), knowledge channel; confidence from 1 to 5 (part 1 of 4)
Aspect: BrendaTissueOBO

Genes annotated directly: confidence 4, UniProtKB-RC (15955):
61E3.4.4-001, A1A525_HUMAN, A1BG, A1CF, A2ABN6_HUMAN, A2M, A2ML1, A4GALT, A4GNT, A8K0M9_HUMAN, A8K613_HUMAN, A8K854_HUMAN, A8K9N1_HUMAN, A8MZD0_HUMAN, AAAS, AACS, AADAC, AADACL2, AADACL3, AADAT, AAGAB, AAK1, AAMDC, AAMP, AANAT,
AARS1, AARS2, AARSD1, AASDH, AASDHPPT, AASS, AATF, ABAT, ABCA1, ABCA10, ABCA12, ABCA13, ABCA2, ABCA3, ABCA4, ABCA5, ABCA6, ABCA7, ABCA8, ABCA9, ABCB1, ABCB10, ABCB11, ABCB4, ABCB5,
ABCB6, ABCB7, ABCB8, ABCB9, ABCC1, ABCC10, ABCC11, ABCC12, ABCC2, ABCC3, ABCC4, ABCC5, ABCC6, ABCC8, ABCD1, ABCD2, ABCD3, ABCD4, ABCE1, ABCF2, ABCF3, ABCG1, ABCG2, ABCG4, ABCG5,
ABCG8, ABHD1, ABHD10, ABHD12, ABHD12B, ABHD13, ABHD14A, ABHD14B, ABHD15, ABHD17A, ABHD17B, ABHD17C, ABHD18, ABHD2, ABHD3, ABHD4, ABHD5, ABHD6, ABHD8, ABI1, ABI2, ABI3, ABI3BP, ABITRAM, ABL1,
ABL2, ABLIM1, ABLIM2, ABLIM3, ABR, ABRA, ABRAXAS1, ABRAXAS2, ABT1, ABTB2, ABTB3, ACAA1, ACAA2, ACACA, ACACB, ACAD10, ACAD11, ACAD8, ACAD9, ACADL, ACADM, ACADS, ACADSB, ACADVL, ACAN,
ACAP1, ACAP2, ACAP3, ACAT1, ACAT2, ACBD3, ACBD4, ACBD5, ACBD6, ACBD7, ACD, ACE, ACE2, ACER2, ACER3, ACES_HUMAN, ACIN1, ACKR1, ACKR2, ACKR3, ACKR5, ACLY, ACMSD, ACO1, ACO2,
ACOT11, ACOT12, ACOT13, ACOT2, ACOT4, ACOT7, ACOT8, ACOT9, ACOX1, ACOX2, ACOX3, ACOXL, ACP1, ACP2, ACP3, ACP4, ACP5, ACP6, ACP7, ACR, ACRV1, ACSBG1, ACSBG2, ACSF2, ACSF3,
ACSL1, ACSL3, ACSL4, ACSL5, ACSL6, ACSM1, ACSM2A, ACSM2B, ACSM3, ACSM5, ACSM6, ACSS1, ACSS2, ACSS3, ACTA1, ACTA2, ACTB, ACTC1, ACTG1, ACTG2, ACTL6A, ACTL6B, ACTL7A, ACTL7B, ACTL8,
ACTL9, ACTN1, ACTN2, ACTN4, ACTR10, ACTR1A, ACTR1B, ACTR2, ACTR3, ACTR3B, ACTR3C, ACTR5, ACTR6, ACTR8, ACTRT1, ACTRT2, ACTRT3, ACVR1, ACVR1B, ACVR2A, ACVR2B, ACVRL1, ACY1, ACY3, ACYP1,
ACYP2, ADA, ADA2, ADAD1, ADAD2, ADAM10, ADAM11, ADAM12, ADAM15, ADAM17, ADAM18, ADAM19, ADAM2, ADAM20, ADAM21, ADAM22, ADAM23, ADAM28, ADAM29, ADAM30, ADAM32, ADAM33, ADAM7, ADAM8, ADAM9,
ADAMDEC1, ADAMTS1, ADAMTS12, ADAMTS13, ADAMTS14, ADAMTS16, ADAMTS17, ADAMTS18, ADAMTS2, ADAMTS20, ADAMTS3, ADAMTS4, ADAMTS5, ADAMTS6, ADAMTS7, ADAMTS8, ADAMTS9, ADAMTSL1, ADAMTSL2, ADAMTSL3, ADAMTSL4, ADAMTSL5, ADAP1, ADAP2, ADAR,
ADARB1, ADARB2, ADAT1, ADAT2, ADAT3, ADCK1, ADCK2, ADCK5, ADCY1, ADCY10, ADCY2, ADCY3, ADCY4, ADCY5, ADCY6, ADCY7, ADCY8, ADCY9, ADCYAP1, ADCYAP1R1, ADD1, ADD2, ADD3, ADGB, ADGRA1,
ADGRA2, ADGRA3, ADGRB1, ADGRB2, ADGRB3, ADGRD1, ADGRE1, ADGRE5, ADGRF1, ADGRF2P, ADGRF3, ADGRF4, ADGRF5, ADGRG1, ADGRG2, ADGRG3, ADGRG4, ADGRG5, ADGRG6, ADGRG7, ADGRL1, ADGRL2, ADGRL3, ADGRL4, ADGRV1,
ADH1A, ADH1B, ADH4, ADH5, ADH6, ADH7, ADHFE1, ADI1, ADIPOQ, ADIPOR1, ADIPOR2, ADIRF, ADK, ADM, ADM2, ADNP, ADNP2, ADO, ADORA1, ADORA2A, ADORA2B, ADORA3, ADPGK, ADPRH, ADPRHL1,
ADPRM, ADPRS, ADRA1A, ADRA1B, ADRA1D, ADRA2A, ADRA2C, ADRB1, ADRB2, ADRB3, ADRM1, ADSL, ADSS1, ADSS2, ADTRP, AEBP1, AEBP2, AEN, AFAP1, AFAP1L1, AFAP1L2, AFDN, AFF1, AFF2, AFF3,
AFF4, AFG1L, AFG2A, AFG2B, AFG3L2, AFM, AFMID, AFP, AFTPH, AGA, AGAP1, AGAP2, AGAP3, AGAP5, AGBL1, AGBL2, AGBL3, AGBL4, AGBL5, AGER, AGFG1, AGFG2, AGGF1, AGK, AGL,
AGMAT, AGMO, AGO1, AGO2, AGO3, AGO4, AGPAT2, AGPAT3, AGPAT4, AGPAT5, AGPS, AGR2, AGR3, AGRN, AGRP, AGT, AGTPBP1, AGTR1, AGTR2, AGTRAP, AGXT, AGXT2, AHCTF1, AHCY, AHCYL1,
AHCYL2, AHDC1, AHI1, AHNAK, AHNAK2, AHR, AHRR, AHSA1, AHSA2P, AHSG, AHSP, AIDA, AIF1, AIF1L, AIFM1, AIFM2, AIFM3, AIG1, AIM2, AIMP1, AIMP2, AIP, AIPL1, AIRE, AJAP1,
AJUBA, AK1, AK2, AK3, AK4, AK5, AK7, AK8, AK9, AKAIN1, AKAP1, AKAP10, AKAP11, AKAP12, AKAP13, AKAP14, AKAP17A, AKAP19, AKAP3, AKAP4, AKAP5, AKAP6, AKAP7, AKAP8, AKAP8L,
AKAP9, AKIP1, AKIRIN1, AKIRIN2, AKNA, AKNAD1, AKR1A1, AKR1B1, AKR1B10, AKR1B15, AKR1D1, AKR1E2, AKR7A2, AKR7A3, AKT1, AKT1S1, AKT2, AKT3, AKTIP, AL117481, ALAD, ALAS1, ALAS2, ALB, ALCAM,
ALDH16A1, ALDH18A1, ALDH1A1, ALDH1A2, ALDH1A3, ALDH1B1, ALDH1L1, ALDH1L2, ALDH2, ALDH3A1, ALDH3A2, ALDH3B2, ALDH4A1, ALDH5A1, ALDH6A1, ALDH7A1, ALDH8A1, ALDH9A1, ALDOA, ALDOB, ALDOC, ALG1, ALG10, ALG11, ALG12,
ALG13, ALG14, ALG1L1P, ALG2, ALG3, ALG5, ALG6, ALG8, ALG9, ALK, ALKBH1, ALKBH2, ALKBH3, ALKBH4, ALKBH5, ALKBH6, ALKBH7, ALKBH8, ALLC, ALMS1, ALOX12, ALOX12B, ALOX15, ALOX15B, ALOX5,
ALOX5AP, ALOXE3, ALPG, ALPK1, ALPK2, ALPK3, ALPL, ALPP, ALS2, ALS2CL, ALX1, ALX3, ALX4, ALYREF, AMACR, AMBN, AMBP, AMBRA1, AMD1, AMDHD1, AMDHD2, AMELX, AMELY, AMER1, AMER2,
AMER3, AMFR, AMH, AMHR2, AMIGO1, AMIGO2, AMOT, AMOTL1, AMOTL2, AMPD1, AMPD2, AMPD3, AMPH, AMPQ_HUMAN, AMT, AMY1A, AMY1B, AMY1C, AMY2A, AMY2B, AMZ1, AMZ2, ANAPC1, ANAPC10, ANAPC11,
ANAPC13, ANAPC15, ANAPC16, ANAPC2, ANAPC4, ANAPC5, ANAPC7, ANG, ANGEL1, ANGPT1, ANGPT2, ANGPT4, ANGPTL1, ANGPTL2, ANGPTL3, ANGPTL4, ANGPTL5, ANGPTL6, ANGPTL7, ANHX, ANK1, ANK2, ANK3, ANKAR, ANKDD1A,
ANKEF1, ANKFY1, ANKH, ANKHD1, ANKIB1, ANKLE2, ANKMY1, ANKMY2, ANKRA2, ANKRD1, ANKRD10, ANKRD11, ANKRD12, ANKRD13A, ANKRD13B, ANKRD13C, ANKRD13D, ANKRD17, ANKRD2, ANKRD20A1, ANKRD23, ANKRD24, ANKRD26, ANKRD27, ANKRD28,
ANKRD33, ANKRD34A, ANKRD34B, ANKRD36C, ANKRD37, ANKRD46, ANKRD49, ANKRD50, ANKRD54, ANKRD6, ANKRD7, ANKRD9, ANKS1A, ANKS1B, ANKS4B, ANKS6, ANKZF1, ANLN, ANO1, ANO10, ANO2, ANO3, ANO4, ANO5, ANO6,
ANO8, ANO9, ANOS1, ANP32A, ANP32B, ANP32E, ANPEP, ANTKMT, ANTXR1, ANTXR2, ANXA1, ANXA10, ANXA11, ANXA13, ANXA2, ANXA3, ANXA4, ANXA5, ANXA6, ANXA7, ANXA8L1, ANXA9, AOAH, AOC1, AOC2,
AOC3, AOPEP, AOX1, AP1AR, AP1B1, AP1G1, AP1G2, AP1M1, AP1M2, AP1S1, AP1S2, AP1S3, AP2A1, AP2A2, AP2B1, AP2M1, AP2S1, AP3B1, AP3B2, AP3D1, AP3M1, AP3M2, AP3S1, AP3S2, AP4B1,
AP4E1, AP4M1, AP4S1, AP5B1, AP5M1, AP5S1, AP5Z1, APAF1, APBA2, APBA3, APBB1, APBB1IP, APBB2, APBB3, APC, APC2, APCDD1, APCDD1L, APCS, APEH, APEX1, APEX2, APH1B, API5, APIP,
APLF, APLN, APLNR, APLP1, APLP2, APMAP, APOA1, APOA2, APOA4, APOA5, APOB, APOBEC1, APOBEC2, APOBEC3A, APOBEC3B, APOBEC3C, APOBEC3D, APOBEC3F, APOBEC3G, APOBEC3H, APOBEC4, APOBR, APOC1, APOC2, APOC3,
APOC4, APOD, APOE, APOF, APOH, APOL1, APOL2, APOL3, APOL4, APOL5, APOL6, APOLD1, APOO, APOOL, APP, APPBP2, APPL1, APPL2, APRG1, APRT, APTX, AQP1, AQP10, AQP11, AQP12A,
AQP2, AQP3, AQP4, AQP5, AQP6, AQP7, AQP8, AQP9, AQR, AR, ARAF, ARAP1, ARAP2, ARAP3, ARB2A, ARCN1, AREG, AREL1, ARF1, ARF3, ARF4, ARF5, ARF6, ARFGAP1, ARFGAP2,
ARFGAP3, ARFGEF1, ARFGEF2, ARFGEF3, ARFIP1, ARFIP2, ARFRP1, ARG1, ARG2, ARGLU1, ARHGAP1, ARHGAP10, ARHGAP11A, ARHGAP11B, ARHGAP12, ARHGAP15, ARHGAP17, ARHGAP18, ARHGAP19, ARHGAP20, ARHGAP21, ARHGAP22, ARHGAP23, ARHGAP24, ARHGAP25,
ARHGAP26, ARHGAP27, ARHGAP28, ARHGAP29, ARHGAP30, ARHGAP31, ARHGAP32, ARHGAP33, ARHGAP35, ARHGAP36, ARHGAP39, ARHGAP4, ARHGAP42, ARHGAP44, ARHGAP45, ARHGAP5, ARHGAP6, ARHGAP8, ARHGAP9, ARHGDIA, ARHGDIB, ARHGDIG, ARHGEF1, ARHGEF10, ARHGEF10L,
ARHGEF11, ARHGEF12, ARHGEF15, ARHGEF16, ARHGEF17, ARHGEF18, ARHGEF19, ARHGEF2, ARHGEF25, ARHGEF26, ARHGEF28, ARHGEF3, ARHGEF33, ARHGEF37, ARHGEF38, ARHGEF39, ARHGEF4, ARHGEF40, ARHGEF5, ARHGEF6, ARHGEF7, ARHGEF9, ARID1A, ARID1B, ARID2,
ARID3A, ARID3B, ARID4A, ARID4B, ARID5B, ARIH1, ARIH2, ARIH2OS, ARK2C, ARL1, ARL10, ARL11, ARL13A, ARL13B, ARL14, ARL14EP, ARL15, ARL16, ARL17A, ARL17B, ARL2, ARL2BP, ARL3, ARL4A, ARL4C,
ARL4D, ARL5A, ARL5B, ARL6, ARL6IP1, ARL6IP4, ARL6IP5, ARL6IP6, ARL8A, ARL8B, ARLN, ARMC1, ARMC10, ARMC12, ARMC3, ARMC5, ARMC6, ARMC7, ARMC9, ARMCX1, ARMCX2, ARMCX3, ARMCX4, ARMCX6, ARMH4,
ARMS2, ARNT, ARNT2, ARPC1A, ARPC1B, ARPC2, ARPC3, ARPC4, ARPC4-TTLL3, ARPC5, ARPC5L, ARPIN, ARPIN-AP3S2, ARPP19, ARPP21, ARR3, ARRB1, ARRB2, ARRDC1, ARRDC2, ARRDC3, ARRDC4, ARSA, ARSB, ARSD,
ARSF, ARSG, ARSI, ARSK, ARSL, ART1, ART3, ART4, ART5, ARTN, ARV1, ARVCF, AS3MT, ASAH1, ASAP1, ASAP2, ASAP3, ASB1, ASB10, ASB11, ASB12, ASB13, ASB14, ASB15, ASB16,
ASB17, ASB18, ASB2, ASB3, ASB4, ASB5, ASB6, ASB7, ASB8, ASB9, ASCC1, ASCC2, ASCC3, ASCL1, ASCL4, ASF1A, ASF1B, ASGR1, ASGR2, ASH1L, ASH2L, ASIC1, ASIC2, ASIC3, ASIC4,
ASIC5, ASL, ASMT, ASMTL, ASNS, ASNSD1, ASPA, ASPDH, ASPG, ASPH, ASPHD1, ASPHD2, ASPM, ASPN, ASPNAT, ASPRV1, ASPSCR1, ASRGL1, ASS1, ASTE1, ASTN1, ASTN2, ASXL1, ASXL2, ASXL3,
ASZ1, ATAD1, ATAD2, ATAD2B, ATAD3A, ATAD3B, ATAD3C, ATAD5, ATCAY, ATE1, ATF1, ATF2, ATF3, ATF4, ATF5, ATF6, ATF6B, ATF7, ATF7IP, ATF7IP2, ATG10, ATG101, ATG12, ATG13, ATG14,
ATG16L1, ATG16L2, ATG2A, ATG2B, ATG3, ATG4A, ATG4B, ATG4C, ATG4D, ATG5, ATG7, ATG9A, ATIC, ATL1, ATL2, ATL3, ATM, ATMIN, ATN1, ATOH7, ATOH8, ATOSB, ATOX1, ATP10A, ATP10B,
ATP10D, ATP11A, ATP11B, ATP11C, ATP12A, ATP13A1, ATP13A2, ATP13A3, ATP13A4, ATP13A5, ATP1A1, ATP1A2, ATP1A3, ATP1A4, ATP1B1, ATP1B2, ATP1B3, ATP1B4, ATP23, ATP2A1, ATP2A2, ATP2A3, ATP2B1, ATP2B2, ATP2B4,
ATP2C1, ATP2C2, ATP4A, ATP4B, ATP5F1A, ATP5F1B, ATP5F1C, ATP5F1D, ATP5F1E, ATP5IF1, ATP5MC1, ATP5MC2, ATP5MC3, ATP5ME, ATP5MF, ATP5MG, ATP5MGL, ATP5MJ, ATP5MK, ATP5PB, ATP5PD, ATP5PF, ATP5PO, ATP6AP1, ATP6AP1L,
ATP6AP2, ATP6V0A1, ATP6V0A2, ATP6V0A4, ATP6V0B, ATP6V0C, ATP6V0D1, ATP6V0D2, ATP6V0E1, ATP6V0E2, ATP6V1A, ATP6V1B1, ATP6V1B2, ATP6V1C1, ATP6V1C2, ATP6V1D, ATP6V1E1, ATP6V1E2, ATP6V1F, ATP6V1G1, ATP6V1H, ATP7A, ATP7B, ATP8A1, ATP8A2,
ATP8B1, ATP8B2, ATP8B3, ATP8B4, ATP9A, ATP9B, ATPAF1, ATPAF2, ATPSCKMT, ATR, ATRAID, ATRIP, ATRN, ATRNL1, ATRX, ATXN1, ATXN10, ATXN1L, ATXN2, ATXN2L, ATXN3, ATXN7, ATXN7L3, AUH, AUNIP,
AUP1, AURKA, AURKAIP1, AURKB, AURKC, AUTS2, AVEN, AVIL, AVL9, AVPI1, AVPR1A, AVPR2, AWAT1, AWAT2, AXIN1, AXIN2, AXL, AZGP1, AZI2, AZIN1, AZIN2, AZU1, B2M, B2R4A9_HUMAN, B2R5R8_HUMAN,
B2RA73_HUMAN, B3GALNT1, B3GALNT2, B3GALT1, B3GALT2, B3GALT5, B3GALT6, B3GAT1, B3GAT2, B3GAT3, B3GLCT, B3GNT1, B3GNT2, B3GNT3, B3GNT4, B3GNT5, B3GNT6, B3GNT7, B3GNT9, B4DF76_HUMAN, B4DIM8_HUMAN, B4DKV0_HUMAN, B4DLE8_HUMAN, B4DMQ9_HUMAN, B4DQ47_HUMAN,
B4E0Y9_HUMAN, B4GALNT1, B4GALNT2, B4GALNT3, B4GALNT4, B4GALT1, B4GALT2, B4GALT3, B4GALT4, B4GALT5, B4GALT6, B4GALT7, B5MC82_HUMAN, B7Z8C9_HUMAN, B7Z8R9_HUMAN, B9D1, B9D2, BAALC, BAAT, BABAM1, BACC1, BACE1, BACE2, BACH1, BACH2,
BAD, BAG1, BAG2, BAG3, BAG4, BAG5, BAGE5, BAHD1, BAIAP2, BAIAP2L1, BAIAP2L2, BAIAP3, BAK1, BAMBI, BANF1, BANF2, BANK1, BANP, BAP1, BARD1, BARHL1, BARX1, BARX2, BASP1, BATF2,
BATF3, BAX, BAZ1A, BAZ2A, BAZ2B, BBC3, BBIP1, BBOF1, BBOX1, BBS10, BBS12, BBS2, BBS4, BBS5, BBS7, BBS9, BBX, BCAM, BCAN, BCAP29, BCAP31, BCAR1, BCAR3, BCAS1, BCAS2,
BCAS3, BCAS4, BCAT1, BCAT2, BCCIP, BCDIN3D, BCHE, BCKDHA, BCKDHB, BCKDK, BCL10, BCL11A, BCL11B, BCL2, BCL2A1, BCL2L1, BCL2L10, BCL2L11, BCL2L12, BCL2L13, BCL2L14, BCL2L15, BCL2L2, BCL2L2-PABPN1, BCL3,
BCL6, BCL6B, BCL7A, BCL7C, BCL9L, BCLAF1, BCLAF3, BCO1, BCO2, BCOR, BCORL1, BCR, BCS1L, BDH1, BDH2, BDKRB1, BDKRB2, BDNF, BDP1, BECN1, BEGAIN, BEND5, BEND6, BEND7, BEST1,
BEST2, BEST3, BET1, BEX1, BEX2, BEX3, BEX4, BEX5, BFAR, BFSP1, BFSP2, BGN, BHLHE40, BHMT, BHMT2, BICD1, BICD2, BICDL1, BID, BIK, BIN1, BIN2, BIN3, BIRC2, BIRC3,
BIRC5, BIRC6, BIRC7, BIRC8, BIVM, BKGD, BLCAP, BLK, BLMH, BLOC1S1, BLOC1S2, BLOC1S3, BLOC1S4, BLOC1S5, BLOC1S6, BLTP1, BLTP2, BLTP3A, BLVRA, BLVRB, BLZF1, BMAL1, BMAL2, BMERB1, BMF,
BMI1, BMP1, BMP10, BMP2K, BMP3, BMP4, BMP5, BMP6, BMP7, BMP8B, BMPER, BMPR1A, BMPR1B, BMPR2, BMS1, BMX, BNC1, BNIP1, BNIP2, BNIP3, BNIP3L, BNIPL, BOC, BOD1, BOD1L1,
BOD1L2, BOK, BOLA2, BOLA2B, BOLA3, BOLL, BOP1, BORA, BORCS8, BORCS8-MEF2B, BPGM, BPI, BPIFA1, BPIFA2, BPIFA3, BPIFB1, BPIFB2, BPIFB3, BPIFB4, BPIFB6, BPIFC, BPNT1, BPNT2, BPTF, BRAF,
BRAP, BRAT1, BRCA1, BRCA2, BRCC3, BRD3, BRD4, BRD7, BRD8, BRD9, BRDT, BRF1, BRF2, BRI3, BRICD5, BRINP1, BRINP2, BRINP3, BRIX1, BRK1, BRME1, BRMS1, BRMS1L, BROX, BRPF1,
BRPF3, BRS3, BRSK1, BRSK2, BRWD1, BRWD3, BSCL2, BSG, BSN, BSND, BSPH1, BSPRY, BST1, BST2, BTAF1, BTBD1, BTBD10, BTBD2, BTBD3, BTBD6, BTBD7, BTBD8, BTBD9, BTC, BTD,
BTF3, BTG1, BTG3, BTG4, BTK, BTLA, BTN1A1, BTN2A1, BTN2A2, BTN3A1, BTN3A2, BTN3A3, BTNL3, BTNL8, BTNL9, BTRC, BUB1, BUB1B, BUB3, BUD13, BUD31, BYSL, BZW1, BZW2, C10orf105,
C10orf90, C11orf24, C11orf52, C11orf68, C11orf87, C12orf57, C14orf119, C14orf132, C14orf180, C14orf93, C15orf61, C15orf62, C16orf46, C16orf54, C16orf78, C16orf89, C17orf67, C17orf78, C18orf32, C18orf54, C19orf12, C19orf18, C19orf33, C19orf47, C1D,
C1GALT1, C1GALT1C1, C1orf115, C1orf116, C1orf159, C1orf162, C1orf174, C1orf198, C1orf210, C1orf35, C1orf52, C1orf56, C1QA, C1QB, C1QBP, C1QC, C1QL1, C1QL4, C1QTNF1, C1QTNF2, C1QTNF3, C1QTNF4, C1QTNF5, C1QTNF6, C1QTNF7,
C1QTNF8, C1QTNF9, C1QTNF9B, C1R, C1RL, C1S, C20orf141, C2CD2, C2CD2L, C2CD3, C2CD4A, C2CD4C, C2CD4D, C2CD5, C2orf15, C2orf42, C2orf66, C2orf69, C3, C3AR1, C3orf18, C3orf38, C3orf49, C3orf52, C3orf80,
C4A, C4BPA, C4BPB, C4orf46, C5, C5AR1, C5AR2, C5orf15, C5orf46, C5orf63, C6, C6orf120, C6ORF50, C6orf58, C6orf62, C6orf89, C7, C8A, C8B, C8G, C8orf44, C9, C9IZ59_HUMAN, C9orf57, C9orf72,
C9orf78, CA1, CA10, CA11, CA12, CA13, CA2, CA3, CA4, CA5A, CA5B, CA7, CA8, CA9, CAAP1, CAB39, CAB39L, CABIN1, CABLES1, CABLES2, CABP1, CABP2, CABP4, CABP5, CABP7,
CABS1, CABYR, CACFD1, CACHD1, CACNA1A, CACNA1B, CACNA1C, CACNA1D, CACNA1E, CACNA1F, CACNA1G, CACNA1H, CACNA1I, CACNA1S, CACNA2D1, CACNA2D2, CACNA2D3, CACNA2D4, CACNB1, CACNB2, CACNB3, CACNB4, CACNG1, CACNG2, CACNG3,
CACNG4, CACNG5, CACNG6, CACNG7, CACNG8, CACTIN, CACUL1, CACYBP, CAD, CADM1, CADM2, CADM3, CADM4, CADPS, CADPS2, CALB1, CALB2, CALCA, CALCB, CALCOCO1, CALCOCO2, CALCR, CALCRL, CALD1, CALHM1,
CALHM2, CALHM3, CALHM4, CALHM5, CALHM6, CALM1, CALM2, CALM3, CALML3, CALML4, CALML5, CALML6, CALN1, CALR, CALR3, CALU, CALY, CAMK1, CAMK1D, CAMK2A, CAMK2B, CAMK2D, CAMK2G, CAMK2N1, CAMK2N2,
CAMK4, CAMKK1, CAMKK2, CAMKMT, CAMKV, CAMLG, CAMP_HUMAN, CAMSAP1, CAMSAP2, CAMSAP3, CAMTA1, CAMTA2, CAND1, CAND2, CANT1, CANX, CAP1, CAP2, CAPG, CAPN1, CAPN10, CAPN11, CAPN12, CAPN13, CAPN15,
CAPN2, CAPN3, CAPN5, CAPN6, CAPN8, CAPN9, CAPNS1, CAPRIN1, CAPRIN2, CAPS, CAPS2, CAPSL, CAPZA1, CAPZA2, CAPZA3, CAPZB, CARD10, CARD14, CARD16, CARD19, CARD6, CARD8, CARD9, CARF, CARHSP1,
CARM1, CARMIL1, CARMIL2, CARMIL3, CARNS1, CARS1, CARS2, CARTPT, CASC3, CASD1, CASK, CASKIN1, CASKIN2, CASP1, CASP10, CASP12, CASP14, CASP2, CASP3, CASP4, CASP5, CASP6, CASP7, CASP8, CASP9,
CASQ1, CASQ2, CASR, CASS4, CAST, CASZ1, CAT, CATIP, CATSPER1, CATSPER2, CATSPER3, CATSPERB, CATSPERD, CATSPERE, CATSPERG, CATSPERQ, CATSPERZ, CAV1, CAV2, CAV3, CAVIN1, CAVIN2, CAVIN3, CAVIN4, CBARP,
CBFA2T2, CBFA2T3, CBFB, CBLB, CBLC, CBLIF, CBLL1, CBLL2, CBLN1, CBLN2, CBLN4, CBR1, CBR3, CBR4, CBS, CBX1, CBX2, CBX3, CBX4, CBX5, CBX6, CBX7, CBX8, CBY1, CBY2,
CC2D1A, CC2D1B, CC2D2A, CCAR1, CCAR2, CCBE1, CCDC106, CCDC107, CCDC110, CCDC116, CCDC120, CCDC124, CCDC125, CCDC126, CCDC13, CCDC134, CCDC136, CCDC137, CCDC14, CCDC141, CCDC146, CCDC15, CCDC167, CCDC174, CCDC180,
CCDC181, CCDC184, CCDC22, CCDC25, CCDC28B, CCDC3, CCDC30, CCDC38, CCDC39, CCDC40, CCDC47, CCDC50, CCDC51, CCDC59, CCDC6, CCDC61, CCDC62, CCDC66, CCDC70, CCDC77, CCDC78, CCDC8, CCDC80, CCDC81, CCDC85B,
CCDC85C, CCDC86, CCDC87, CCDC88A, CCDC88B, CCDC88C, CCDC89, CCDC9, CCDC90B, CCDC91, CCDC92, CCDC93, CCDC97, CCDC9B, CCHCR1, CCIN, CCK, CCKAR, CCKBR, CCL1, CCL11, CCL13, CCL14, CCL15, CCL15-CCL14,
CCL16, CCL17, CCL18, CCL19, CCL2, CCL20, CCL21, CCL22, CCL23, CCL25, CCL27, CCL28, CCL3, CCL3L1, CCL3L3, CCL4, CCL4L1, CCL4L2, CCL5, CCL7, CCL8, CCM2, CCM2L, CCN1, CCN2,
CCN3, CCN4, CCN5, CCNA1, CCNA2, CCNB1, CCNB1IP1, CCNB2, CCNB3, CCNC, CCND1, CCND2, CCND3, CCNDBP1, CCNE1, CCNE2, CCNF, CCNG1, CCNG2, CCNH, CCNI, CCNJ, CCNJL, CCNK, CCNL1,
CCNL2, CCNO, CCNQ, CCNT2, CCNY, CCNYL1, CCP110, CCPG1, CCR1, CCR2, CCR3, CCR4, CCR6, CCR7, CCR8, CCRL2, CCS, CCSAP, CCSER2, CCT2, CCT3, CCT4, CCT5, CCT6A, CCT6B,
CCT7, CCT8, CCT8L2, CCZ1, CCZ1B, CD109, CD14, CD151, CD160, CD163, CD163L1, CD164, CD177, CD180, CD19, CD1A, CD1B, CD1D, CD1E, CD2, CD200, CD200R1, CD200R1L, CD207, CD209,
CD22, CD226, CD244, CD247, CD248, CD27, CD274, CD276, CD28, CD2AP, CD2BP2, CD300A, CD300C, CD300E, CD300LB, CD300LD, CD300LF, CD300LG, CD302, CD320, CD33, CD34, CD36, CD38, CD3D,
CD3E, CD4, CD40, CD40LG, CD44, CD46, CD47, CD48, CD5, CD52, CD53, CD55, CD58, CD59, CD5L, CD63, CD68, CD69, CD7, CD70, CD72, CD74, CD79A, CD79B, CD80,
CD81, CD82, CD83, CD84, CD86, CD8A, CD8B, CD9, CD93, CD96, CD99, CD99L2, CDA, CDADC1, CDAN1, CDC123, CDC14A, CDC14B, CDC16, CDC20, CDC23, CDC25A, CDC25B, CDC25C, CDC26,
CDC27, CDC34, CDC37, CDC37L1, CDC40, CDC42, CDC42BPA, CDC42BPB, CDC42EP1, CDC42EP2, CDC42EP3, CDC42EP4, CDC42SE1, CDC42SE2, CDC45, CDC50A, CDC50B, CDC50CP, CDC5L, CDC6, CDC7, CDC73, CDCA2, CDCA3, CDCA4,
CDCA5, CDCA7, CDCA7L, CDCA8, CDCP1, CDCP2, CDH1, CDH11, CDH12, CDH13, CDH15, CDH16, CDH17, CDH18, CDH19, CDH2, CDH22, CDH23, CDH24, CDH26, CDH3, CDH4, CDH5, CDH6, CDH8,
CDHR1, CDHR2, CDHR3, CDHR5, CDIP1, CDIPT, CDK1, CDK10, CDK11A, CDK11B, CDK12, CDK13, CDK14, CDK15, CDK16, CDK17, CDK18, CDK19, CDK2, CDK20, CDK2AP1, CDK3, CDK4, CDK5, CDK5R1,
CDK5R2, CDK5RAP1, CDK5RAP2, CDK5RAP3, CDK6, CDK7, CDK8, CDK9, CDKAL1, CDKL1, CDKL2, CDKL3, CDKN1A, CDKN1B, CDKN1C, CDKN2A, CDKN2AIP, CDKN2B, CDKN2C, CDKN2D, CDNF, CDO1, CDON, CDR2, CDS1,
CDS2, CDT1, CDV3, CDX1, CDX2, CDY1, CDY1B, CDY2A, CDY2B, CDYL, CEACAM1, CEACAM19, CEACAM21, CEACAM3, CEACAM5, CEACAM6, CEACAM7, CEACAM8, CEBPA, CEBPB, CEBPD, CEBPE, CEBPG, CEBPZ, CECR2,
CEL, CELA1, CELA2A, CELA3A, CELA3B, CELF1, CELF2, CELF3, CELF4, CELF5, CELF6, CELSR1, CELSR2, CELSR3, CEMIP, CEMIP2, CEMP1, CEND1, CENPA, CENPB, CENPC, CENPE, CENPF, CENPI, CENPK,
CENPL, CENPM, CENPN, CENPO, CENPP, CENPQ, CENPS, CENPT, CENPU, CENPV, CENPW, CEP104, CEP112, CEP120, CEP126, CEP128, CEP131, CEP135, CEP152, CEP162, CEP164, CEP170, CEP170B, CEP19, CEP192,
CEP20, CEP250, CEP290, CEP295, CEP350, CEP43, CEP44, CEP55, CEP57, CEP57L1, CEP63, CEP68, CEP70, CEP72, CEP76, CEP78, CEP85, CEP85L, CEP89, CEP95, CEP97, CEPT1, CER1, CERCAM, CERK,
CERKL, CERS1, CERS2, CERS3, CERS4, CERS5, CERS6, CERT1, CES1, CES2, CES3, CES4A, CES5A, CETN1, CETN2, CETN3, CETP, CFAP184, CFAP20, CFAP221, CFAP263, CFAP298, CFAP410, CFAP418, CFAP43,
CFAP45, CFAP46, CFAP47, CFAP52, CFAP53, CFAP54, CFAP58, CFAP65, CFAP68, CFAP70, CFAP74, CFAP91, CFAP95, CFB, CFC1, CFC1B, CFD, CFDP1, CFH, CFHR1, CFHR2, CFHR3, CFHR4, CFHR5, CFI,
CFL1, CFL2, CFLAR, CFP, CGA, CGAS, CGB3, CGB5, CGB7, CGB8, CGGBP1, CGN, CGNL1, CGREF1, CGRRF1, CH25H, CHAC1, CHAC2, CHAD, CHADL, CHAF1A, CHAF1B, CHAMP1, CHAT, CHCHD1,
CHCHD10, CHCHD2, CHCHD3, CHCHD4, CHCHD5, CHCHD6, CHCHD7, CHD1, CHD1L, CHD2, CHD3, CHD4, CHD5, CHD6, CHD7, CHD8, CHD9, CHDH, CHEK1, CHEK2, CHFR, CHGA, CHGB, CHI3L1, CHI3L2,
CHIA, CHIC1, CHIC2, CHID1, CHIT1, CHKA, CHKB, CHL1, CHLSN, CHM, CHML, CHMP1A, CHMP1B, CHMP2A, CHMP2B, CHMP3, CHMP4A, CHMP4B, CHMP4C, CHMP5, CHMP6, CHMP7, CHN1, CHN2, CHODL,
CHORDC1, CHP1, CHP2, CHPF, CHPF2, CHPT1, CHRAC1, CHRDL1, CHRFAM7A, CHRM1, CHRM2, CHRM3, CHRM4, CHRM5, CHRNA1, CHRNA10, CHRNA2, CHRNA3, CHRNA4, CHRNA5, CHRNA6, CHRNA7, CHRNA9, CHRNB1, CHRNB2,
CHRNB3, CHRND, CHRNE, CHRNG, CHST1, CHST10, CHST11, CHST12, CHST13, CHST14, CHST15, CHST2, CHST3, CHST4, CHST5, CHST6, CHST7, CHST8, CHST9, CHSY1, CHSY3, CHTF18, CHTF8, CHTOP, CHUK,
CHURC1, CHURC1-FNTB, CIAO1, CIAO2A, CIAO2B, CIAO3, CIAPIN1, CIB1, CIB2, CIB4, CIC, CIDEA, CIDEB, CIDEC, CILP, CILP2, CIMAP1A, CIMAP1D, CIMAP3, CIMIP2A, CINP, CIP2A, CIPC, CIRBP, CIRSR,
CISD1, CISD2, CISD3, CISH, CIT, CITED1, CITED2, CIZ1, CKAP2, CKAP2L, CKAP4, CKAP5, CKB, CKLF, CKM, CKMT1A, CKMT1B, CKMT2, CKS1B, CKS2, CLASP1, CLASP2, CLASRP, CLC, CLCA1,
CLCA2, CLCA4, CLCC1, CLCF1, CLCN2, CLCN3, CLCN4, CLCN5, CLCN6, CLCN7, CLCNKA, CLCNKB, CLDN1, CLDN10, CLDN11, CLDN12, CLDN14, CLDN15, CLDN17, CLDN19, CLDN2, CLDN20, CLDN22, CLDN5, CLDN6,
CLDN7, CLDN8, CLDN9, CLDND1, CLDND2, CLEC10A, CLEC11A, CLEC12A, CLEC12B, CLEC14A, CLEC16A, CLEC17A, CLEC18A, CLEC18B, CLEC18C, CLEC1A, CLEC1B, CLEC2A, CLEC2B, CLEC2D, CLEC3A, CLEC3B, CLEC4A, CLEC4D, CLEC4E,
CLEC4F, CLEC4G, CLEC4M, CLEC6A, CLEC7A, CLECL1, CLGN, CLIC2, CLIC3, CLIC4, CLIC5, CLIC6, CLINT1, CLIP1, CLIP3, CLK1, CLK2, CLK3, CLK4, CLLU1, CLMN, CLMP, CLN3, CLN5, CLN6,
CLN8, CLNK, CLNS1A, CLOCK, CLP1, CLPB, CLPP, CLPS, CLPSL1, CLPTM1, CLPTM1L, CLPX, CLRN1, CLRN3, CLSPN, CLSTN1, CLSTN2, CLSTN3, CLTA, CLTB, CLTC, CLTCL1, CLTRN, CLU, CLUH,
CLUL1, CLVS1, CLVS2, CLXN, CLYBL, CMA1, CMAS, CMBL, CMC1, CMC2, CMC4, CMIP, CMKLR1, CMKLR2, CMPK1, CMPK2, CMSS1, CMTM1, CMTM2, CMTM3, CMTM4, CMTM5, CMTM6, CMTM7, CMTM8,
CMTR1, CMTR2, CMYA5, CNBD2, CNBP, CNDP1, CNDP2, CNEP1R1, CNFN, CNGA1, CNGA4, CNGB1, CNGB3, CNIH1, CNIH2, CNIH3, CNIH4, CNKSR1, CNKSR2, CNKSR3, CNMD, CNN1, CNN2, CNN3, CNNM1,
CNNM2, CNNM3, CNNM4, CNOT1, CNOT10, CNOT11, CNOT12, CNOT2, CNOT4, CNOT6, CNOT6L, CNOT7, CNOT8, CNOT9, CNP, CNPPD1, CNPY2, CNPY3, CNPY4, CNR1, CNR2, CNRIP1, CNST, CNTD1, CNTF,
CNTFR, CNTLN, CNTN1, CNTN2, CNTN3, CNTN4, CNTN5, CNTN6, CNTNAP2, CNTNAP3, CNTNAP4, CNTNAP5, CNTRL, CNTROB, COA1, COA3, COA4, COA5, COA6, COA7, COA8, COASY, COBL, COBLL1, COCH,
COG1, COG2, COG3, COG4, COG5, COG6, COG7, COIL, COL11A1, COL12A1, COL13A1, COL14A1, COL15A1, COL16A1, COL17A1, COL18A1, COL19A1, COL1A1, COL1A2, COL20A1, COL21A1, COL22A1, COL23A1, COL24A1, COL27A1,
COL28A1, COL2A1, COL3A1, COL4A1, COL4A2, COL4A3, COL4A4, COL4A5, COL4A6, COL5A1, COL5A2, COL5A3, COL6A1, COL6A2, COL6A3, COL6A5, COL6A6, COL7A1, COL8A1, COL8A2, COL9A1, COL9A2, COL9A3, COLEC10, COLEC11,
COLEC12, COLGALT1, COLGALT2, COLQ, COMMD1, COMMD10, COMMD2, COMMD3, COMMD4, COMMD5, COMMD6, COMMD7, COMMD8, COMMD9, COMP, COMT, COMTD1, COP1, COPA, COPB1, COPB2, COPE, COPG1, COPRS, COPS2,
COPS3, COPS4, COPS5, COPS6, COPS7A, COPS7B, COPS8, COPZ1, COQ10A, COQ10B, COQ2, COQ3, COQ4, COQ5, COQ6, COQ7, COQ8A, COQ8B, COQ9, CORIN, CORO1A, CORO1B, CORO1C, CORO2A, CORO2B,
CORO6, CORO7, CORO7-PAM16, CORT, COTL1, COX10, COX11, COX14, COX15, COX16, COX17, COX18, COX19, COX20, COX4I1, COX4I2, COX5A, COX5B, COX6A1, COX6A2, COX6B1, COX6B2, COX6C, COX7A1, COX7A2,
COX7A2L, COX7B, COX7B2, COX7C, COX8A, COXFA4, COXFA4L3, CP, CPA2, CPA3, CPA4, CPA6, CPAMD8, CPAP, CPB1, CPB2, CPD, CPE, CPEB1, CPEB3, CPEB4, CPED1, CPLANE1, CPLANE2, CPLX1,
CPLX2, CPLX3, CPLX4, CPM, CPN1, CPN2, CPNE1, CPNE2, CPNE3, CPNE4, CPNE5, CPNE6, CPNE7, CPNE8, CPNE9, CPO, CPOX, CPPED1, CPQ, CPS1, CPSF1, CPSF2, CPSF3, CPSF4, CPSF6,
CPSF7, CPT1A, CPT1B, CPT1C, CPT2, CPTP, CPVL, CPXCR1, CPXM1, CPXM2, CPZ, CR1L, CR2, CRABP1, CRABP2, CRACR2A, CRACR2B, CRADD, CRAMP1, CRAT, CRB1, CRB2, CRB3, CRBN, CRCP,
CREB1, CREB3, CREB3L1, CREB3L2, CREB3L3, CREB3L4, CREB5, CREBBP, CREBL2, CREBRF, CREBZF, CREG1, CREG2, CRELD1, CRELD2, CREM, CRH, CRHBP, CRHR1, CRHR2, CRIM1, CRIP1, CRIP2, CRIPAK, CRIPT,
CRIPTO, CRISP2, CRISP3, CRISPLD1, CRISPLD2, CRK, CRKL, CRLF1, CRLF2, CRLF3, CRMP1, CRNKL1, CRNN, CROCC, CROT, CRP, CRTAC1, CRTAP, CRTC1, CRTC2, CRTC3, CRX, CRY1, CRY2, CRYAA,
CRYAB, CRYBA2, CRYBB1, CRYBB2, CRYBB3, CRYBG1, CRYBG2, CRYBG3, CRYGA, CRYGB, CRYGC, CRYGD, CRYGS, CRYL1, CRYM, CRYZ, CRYZL1, CS, CSAD, CSDC2, CSDE1, CSE1L, CSF1, CSF1R, CSF2,
CSF2RA, CSF3R, CSGALNACT1, CSGALNACT2, CSH1, CSH2, CSHL1, CSK, CSKMT, CSMD1, CSMD2, CSMD3, CSN1S1, CSN2, CSN3, CSNK1A1, CSNK1A1L, CSNK1D, CSNK1E, CSNK1G1, CSNK1G2, CSNK1G3, CSNK2A1, CSNK2A2, CSPG4,
CSPG5, CSPP1, CSRNP1, CSRNP2, CSRNP3, CSRP1, CSRP2, CSRP3, CST1, CST2, CST3, CST4, CST5, CST6, CST7, CST8, CST9, CST9L, CSTA, CSTB, CSTF1, CSTF2, CSTF2T, CSTF3, CSTL1,
CSTPP1, CT83, CTAG2, CTAGE1, CTAGE4, CTAGE8, CTBP1, CTBP2, CTBS, CTC1, CTCF, CTCFL, CTDNEP1, CTDP1, CTDSP1, CTDSP2, CTDSPL, CTDSPL2, CTF1, CTH, CTHRC1, CTIF, CTLA4, CTNNA1, CTNNA2,
CTNNA3, CTNNAL1, CTNNB1, CTNNBIP1, CTNNBL1, CTNND1, CTNND2, CTNS, CTPS1, CTPS2, CTR9, CTRB1, CTRB2, CTRC, CTRL, CTSA, CTSB, CTSC, CTSD, CTSF, CTSG, CTSH, CTSK, CTSL, CTSO,
CTSS, CTSV, CTSW, CTSZ, CTTN, CTTNBP2, CTTNBP2NL, CTU1, CTU2, CTXN1, CTXN2, CTXN3, CUEDC2, CUL1, CUL2, CUL3, CUL4A, CUL4B, CUL5, CUL7, CUL9, CUTC, CUX1, CUX2, CUZD1,
CWC22, CWC27, CWF19L1, CWF19L2, CWH43, CX3CL1, CX3CR1, CXADR, CXCL1, CXCL10, CXCL11, CXCL12, CXCL13, CXCL14, CXCL16, CXCL17, CXCL2, CXCL3, CXCL5, CXCL6, CXCL8, CXCL9, CXCR1, CXCR2, CXCR3,
CXCR4, CXCR5, CXCR6, CXorf66, CXXC1, CXXC5, CYB561, CYB561A3, CYB561D1, CYB561D2, CYB5A, CYB5B, CYB5D1, CYB5D2, CYB5R1, CYB5R2, CYB5R3, CYB5R4, CYB5R5, CYBA, CYBB, CYBC1, CYBRD1, CYC1, CYCS,
CYFIP1, CYFIP2, CYGB, CYLC1, CYLC2, CYLD, CYP11A1, CYP11B1, CYP11B2, CYP17A1, CYP19A1, CYP1A1, CYP1A2, CYP1B1, CYP20A1, CYP26B1, CYP27A1, CYP27B1, CYP27C1, CYP2A6, CYP2A7, CYP2B6, CYP2C18, CYP2C19, CYP2C8,
CYP2C9, CYP2D6, CYP2E1, CYP2F1, CYP2J2, CYP2R1, CYP2S1, CYP2U1, CYP2W1, CYP39A1, CYP3A4, CYP3A43, CYP3A5, CYP46A1, CYP4A11, CYP4A22, CYP4B1, CYP4F11, CYP4F12, CYP4F2, CYP4F22, CYP4F3, CYP4V2, CYP4X1, CYP4Z1,
CYP51A1, CYP7A1, CYP7B1, CYP8B1, CYREN, CYRIA, CYRIB, CYS1, CYSLTR1, CYSLTR2, CYSRT1, CYSTM1, CYTH1, CYTH2, CYTH3, CYTH4, CYTIP, CYTL1, CYYR1, CZIB, D2HGDH, DAAM1, DAAM2, DAB1, DAB2,
DAB2IP, DACH1, DACH2, DACT1, DACT2, DACT3, DAD1, DAG1, DAGLA, DAGLB, DALRD3, DAND5, DAO, DAOA, DAP, DAP3, DAPK1, DAPK3, DAPL1, DAPP1, DARS1, DARS2, DAW1, DAZ1, DAZ2,
DAZ3, DAZ4, DAZAP1, DAZAP2, DAZL, DBF4, DBF4B, DBH, DBI, DBN1, DBNDD1, DBNDD2, DBNL, DBP, DBR1, DBT, DCAF1, DCAF10, DCAF11, DCAF12, DCAF13, DCAF15, DCAF16, DCAF17, DCAF4,
DCAF5, DCAF6, DCAF7, DCAF8, DCAKD, DCANP1, DCBLD1, DCBLD2, DCD, DCDC1, DCDC2, DCHS1, DCHS2, DCK, DCLK1, DCLK2, DCLK3, DCLRE1A, DCLRE1B, DCLRE1C, DCN, DCP1B, DCP2, DCPH1, DCPS,
DCST1, DCST2, DCSTAMP, DCT, DCTD, DCTN1, DCTN2, DCTN3, DCTN4, DCTN5, DCTN6, DCTPP1, DCUN1D1, DCUN1D3, DCUN1D4, DCX, DCXR, DDAH1, DDB1, DDB2, DDC, DDHD1, DDHD2, DDI1, DDI2,
DDIAS, DDIT3, DDIT4, DDIT4L, DDN, DDO, DDOST, DDR2, DDRGK1, DDTL, DDX1, DDX10, DDX11, DDX17, DDX18, DDX19A, DDX19B, DDX20, DDX21, DDX23, DDX24, DDX25, DDX27, DDX28, DDX31,
DDX39A, DDX3X, DDX3Y, DDX4, DDX41, DDX42, DDX43, DDX46, DDX47, DDX49, DDX5, DDX50, DDX51, DDX52, DDX53, DDX54, DDX55, DDX56, DDX59, DDX6, DDX60, DEAF1, DECR1, DECR2, DEDD,
DEDD2, DEF6, DEF8, DEFA1, DEFA1B, DEFA3, DEFA4, DEFA5, DEFA6, DEFB1, DEFB103A, DEFB103B, DEFB104A, DEFB104B, DEFB105A, DEFB105B, DEFB106A, DEFB106B, DEFB107A, DEFB107B, DEFB108B, DEFB118, DEFB119, DEFB121, DEFB123,
DEFB124, DEFB125, DEFB126, DEFB127, DEFB128, DEFB129, DEFB132, DEFB4A, DEFB4B, DEGS1, DEK, DELE1, DENND1A, DENND1B, DENND1C, DENND2A, DENND2B, DENND2C, DENND2D, DENND3, DENND4A, DENND4B, DENND4C, DENND5A, DENND5B,
DENND6A, DENND6B, DENR, DEPDC1, DEPDC1B, DEPDC4, DEPDC5, DEPDC7, DEPP1, DEPTOR, DERA, DERL1, DERL2, DERL3, DES, DESI1, DESI2, DET1, DEUP1, DFFA, DFFB, DGAT1, DGAT2, DGCR2, DGCR6,
DGCR6L, DGCR8, DGKA, DGKB, DGKD, DGKE, DGKG, DGKH, DGKI, DGKQ, DGKZ, DGLUCY, DGUOK, DHCR24, DHCR7, DHDDS, DHDH, DHFR, DHFR2, DHH, DHODH, DHPS, DHRS1, DHRS11, DHRS12,
DHRS13, DHRS2, DHRS3, DHRS4, DHRS4L2, DHRS7, DHRS7B, DHRS9, DHRSX, DHTKD1, DHX15, DHX29, DHX30, DHX32, DHX33, DHX34, DHX35, DHX36, DHX37, DHX38, DHX40, DHX57, DHX58, DHX8, DHX9,
DIABLO, DIAPH1, DIAPH3, DICER1, DIDO1, DIMT1, DIO1, DIO2, DIO3, DIP2A, DIP2B, DIP2C, DIPK1B, DIPK1C, DIPK2A, DIPK2B, DIRAS1, DIRAS2, DIRAS3, DIS3, DIS3L, DIS3L2, DISC1, DISP1, DISP2,
DISP3, DIXDC1, DKC1, DKFZP666M039.1-201, DKFZP686D09174.1-001, DKFZP761J1410, DKK1, DKK2, DKK3, DKKL1, DLAT, DLC1, DLD, DLEC1, DLG1, DLG2, DLG3, DLG4, DLG5, DLGAP1, DLGAP2, DLGAP3, DLGAP4, DLGAP5, DLK1,
DLK2, DLL3, DLL4, DLST, DLX1, DLX2, DLX3, DLX4, DLX5, DLX6, DMAC1, DMAC2, DMAC2L, DMAP1, DMBT1, DMC1, DMD, DMGDH, DMKN, DMP1, DMPK, DMRT1, DMRT2, DMRT3, DMRTA1,
DMRTA2, DMRTB1, DMRTC1, DMRTC2, DMTF1, DMTN, DMXL2, DNA2, DNAAF1, DNAAF10, DNAAF11, DNAAF19, DNAAF2, DNAAF3, DNAAF4, DNAAF5, DNAAF6, DNAH1, DNAH10, DNAH11, DNAH17, DNAH2, DNAH3, DNAH5, DNAH6,
DNAH7, DNAH8, DNAH9, DNAI1, DNAI2, DNAI4, DNAJA1, DNAJA2, DNAJA3, DNAJA4, DNAJB1, DNAJB11, DNAJB12, DNAJB13, DNAJB14, DNAJB2, DNAJB4, DNAJB5, DNAJB6, DNAJB7, DNAJB8, DNAJB9, DNAJC1, DNAJC10, DNAJC11,
DNAJC13, DNAJC14, DNAJC15, DNAJC16, DNAJC17, DNAJC18, DNAJC19, DNAJC2, DNAJC21, DNAJC22, DNAJC24, DNAJC25, DNAJC27, DNAJC3, DNAJC4, DNAJC5, DNAJC5B, DNAJC5G, DNAJC6, DNAJC7, DNAJC8, DNAJC9, DNAL4, DNALI1, DNASE1,
DNASE1L1, DNASE1L2, DNASE1L3, DNASE2, DNASE2B, DND1, DNER, DNHD1, DNLZ, DNM1, DNM1L, DNM2, DNM3, DNMBP, DNMT1, DNMT3A, DNMT3B, DNMT3L, DNPEP, DNPH1, DNTT, DNTTIP1, DNTTIP2, DOC2A, DOCK1,
DOCK10, DOCK11, DOCK2, DOCK3, DOCK4, DOCK5, DOCK6, DOCK7, DOCK8, DOCK9, DOHH, DOK1, DOK2, DOK3, DOK4, DOK5, DOK7, DOLK, DOLPP1, DONSON, DOP1A, DOP1B, DOT1L, DPAGT1, DPCD,
DPEP1, DPEP2, DPEP3, DPF1, DPF2, DPF3, DPH1, DPH2, DPH3, DPH5, DPH6, DPH7, DPM1, DPM2, DPP10, DPP3, DPP4, DPP6, DPP7, DPP8, DPP9, DPPA2, DPPA3, DPPA4, DPT,
DPY19L1, DPY19L2, DPY19L3, DPY19L4, DPY30, DPYD, DPYS, DPYSL2, DPYSL3, DPYSL4, DPYSL5, DQX1, DR1, DRAM1, DRAM2, DRAP1, DRAXIN, DRC1, DRC11, DRC3, DRC4, DRC7, DRC8, DRC9, DRD1,
DRD2, DRD3, DRD4, DRD5, DRG1, DRG2, DROSHA, DRP2, DSC1, DSC2, DSC3, DSCAM, DSCAML1, DSCC1, DSE, DSEL, DSG1, DSG2, DSG3, DSG4, DSN1, DSP, DSPP, DST, DSTN,
DSTYK, DTD1, DTD2, DTHD1, DTL, DTNA, DTNB, DTNBP1, DTWD2, DTX1, DTX2, DTX3, DTX3L, DTX4, DTYMK, DUOX1, DUOX2, DUOXA1, DUOXA2, DUS1L, DUS2, DUS3L, DUS4L, DUSP1, DUSP10,
DUSP11, DUSP12, DUSP13B, DUSP14, DUSP15, DUSP16, DUSP18, DUSP19, DUSP21, DUSP22, DUSP23, DUSP26, DUSP28, DUSP3, DUSP4, DUSP5, DUSP6, DUSP7, DUSP8, DUSP9, DUT, DVL1, DVL2, DVL3, DYM,
DYNAP, DYNC1H1, DYNC1I1, DYNC1I2, DYNC1LI1, DYNC1LI2, DYNC2H1, DYNC2I1, DYNC2I2, DYNC2LI1, DYNLL1, DYNLL2, DYNLRB1, DYNLRB2, DYNLT1, DYNLT3, DYNLT4, DYRK1A, DYRK1B, DYRK2, DYRK4, DYSF, DZANK1, DZIP1, DZIP1L,
DZIP3, E2F1, E2F2, E2F3, E2F4, E2F5, E2F6, E2F7, E2F8, E4F1, E5RGE8_HUMAN, E5RJD5_HUMAN, E7EPS1_HUMAN, E7EQL1_HUMAN, E7EVK2_HUMAN, E9PJC4_HUMAN, E9PME4_HUMAN, E9PME8_HUMAN, E9PPC7_HUMAN, EAF1, EAF2, EAPP, EARS2, EBAG9, EBF1,
EBF2, EBF4, EBI3, EBNA1BP2, EBP, EBPL, ECD, ECE1, ECE2, ECEL1, ECH1, ECHDC1, ECHDC2, ECHDC3, ECHS1, ECI1, ECI2, ECM1, ECM2, ECPAS, ECRG4, ECSCR, ECSIT, ECT2, ECT2L,
EDA, EDA2R, EDAR, EDARADD, EDC3, EDC4, EDDM3A, EDDM3B, EDEM1, EDEM2, EDEM3, EDF1, EDIL3, EDN1, EDN2, EDN3, EDNRA, EDNRB, EDRF1, EEA1, EED, EEF1A1, EEF1A2, EEF1AKMT1, EEF1AKMT2

Term: animal
Any of a kingdom (Animalia) of living things including many-celled organisms and often many of the single-celled ones (as protozoans) that typically differ from plants in having cells without cellulose walls, in lacking chlorophyll and the capacity for photosynthesis, in requiring more complex food materials (as proteins), in being organized to a greater degree of complexity, and in having the capacity for spontaneous movement and rapid motor responses to stimulation.
Identifier: BTO:0000042
Parent terms: is a tissues, cell types and enzyme sources
Child terms with annotated genes: whole body (15956)
